GO term: multivesicular body assembly
Species: Macaca mulatta
Database: Gene Ontology annotations
Description: The aggregation, arrangement and bonding together of a set of components to form a multivesicular body, a type of late endosome in which regions of the limiting endosomal membrane invaginate to form internal vesicles; membrane proteins that enter the internal vesicles are sequestered from the cytoplasm.
Identifier: GO:0036258
Synonyms: multivesicular body biogenesis; MVB biogenesis; MVB formation
Parent terms: is a multivesicular body organization; is a organelle assembly
Aspect: biological process
Evidence codes: IEA electronic annotation

Genes annotated directly: involved in, IEA (16):
A0A1D5QK65, A0A5F8A6J7, CHMP4A, CHMP4B, CHMP4C, RAB11A, SNF8, STAM, STAM2, TM9SF1, TSG101, VPS28, VPS37A, VPS37B, VPS37C, VPS4B
